# negative regulation of microtubule polymerization or depolymerization

Organism: Bos taurus
Source: Gene Ontology annotations
Aspect: biological process
Evidence codes: ISS sequence or structural similarity

Any process that stops, prevents, or reduces the frequency, rate or extent of microtubule polymerization or depolymerization.

Genes annotated directly (1):
- FKBP4 (FKBP prolyl isomerase 4): involved in, ISS

Further genes annotated to more specific terms (25):
APC ARHGEF2 BMERB1 CAMSAP1 CAMSAP2 CDH5 CIB1 CKAP2 CLASP1 CLASP2 CLIP3 EML2 GAS2L2 HDGFL3 INPP5J KATNB1 MAP2 MAPRE1 NAV3 SNCA SPEF1 TAOK1 TBCD TTBK2 TUBB4A

Identifier: GO:0031111
Synonyms: down regulation of microtubule polymerization or depolymerization; down-regulation of microtubule polymerization or depolymerization; downregulation of microtubule polymerization or depolymerization
Parent terms: is a regulation of microtubule polymerization or depolymerization; is a negative regulation of cytoskeleton organization
Regulates: negatively regulates microtubule polymerization or depolymerization
Child terms with annotated genes: negative regulation of microtubule depolymerization (17); negative regulation of microtubule polymerization (8)
